Disease: Prurigo
Species: Rattus norvegicus
Database: Rat Genome Database disease ontology annotations
Description: A name applied to several itchy skin eruptions of unknown cause. The characteristic course is the formation of a dome-shaped papule with a small transient vesicle on top, followed by crusting over or lichenification. (From Dorland, 27th ed)
Identifier: DOID:9007500
Parent terms: is a skin disease
Evidence codes: ISO sequence orthology

Genes annotated directly (1):
- Ngfr (nerve growth factor receptor): ISO PMID:10025723
